RNA folding chaperone
Homo sapiens, Gene Ontology annotations

Binding to an RNA or an RNA-containing complex to assist the folding process.

Identifier: GO:0140691
Parent terms: is a molecular_function
Aspect: molecular function
Evidence codes: IBA biological aspect of ancestor; IDA direct assay; IEA electronic annotation

Genes annotated directly (6):
- ERAL1 (Era like 12S mitochondrial rRNA chaperone 1): enables, IDA (has input RNAcentral:URS000044DFF6_9606) PMID:36482135
- IMP4 (IMP U3 small nucleolar ribonucleoprotein 4): enables, IBA
- MCAT (malonyl-CoA-acyl carrier protein transacylase): enables, IDA (has input RNAcentral:URS000044DFF6_9606) PMID:36482135
- MTERF4 (mitochondrial transcription termination factor 4): enables, IDA (has input RNAcentral:URS000047A7F4_9606; part of mitochondrial large ribosomal subunit assembly) PMID:34135318
- NOA1 (nitric oxide associated 1): enables, IDA (has input RNAcentral:URS000044DFF6_9606) PMID:36482135; IBA
- WRAP53 (WD repeat containing antisense to TP53): enables, IDA PMID:19179534; IDA PMID:29804836; IEA
